Factor: MAX (MYC associated transcriptional regulator X) (part 2 of 10)
Species: Homo sapiens
Database: GTRD 20.06
Method: at least one ChIP-seq meta-cluster of the factor in the promoter, -1000 to +100 bp from the transcription start site

Bound genes, continued:
SOD3, GH2, ENSG00000259096, RPL7L1, PFKFB2, FOXB1, DLG2, UNC5A, NPFFR1, KCNAB3, WDR27, IL20, LERFS, APH1A, EVI5, TM9SF1, AL592295.4, AC004156.1, LINC02688, EMC3, C11orf87, TMEM59, ENSG00000251001, PLOD1, ENSG00000260031,
CDK12, CFHR5, RPS11, AL590666.1, EXTL1, FBXL16, MYH11, MIR6731, FDPSP3, LINC01254, LOC101929470, DUSP12, LRFN5, AL136309.4, ENSG00000267287, ENSG00000248846, KRT7, FAM9A, EFR3A, AL357833.1, ENSG00000266356, ACKR1, HACD3, TRIM29, ENSG00000254131,
FSIP2, ENSG00000232999, AC008750.5, VEZF1, FAM133GP, ANXA9, TSPAN19, DNAJC12, RPL21P18, FGF5, CCNI, FRA10AC1, MED24, CCDC163, ENSG00000204685, TFR2, HECW2, OSTCP2, LOC124903523, NOP16, CLDN5, LOC101929270, HECTD3, PSG4, MEIS1,
MAP2K4P1, MON2, SNORA77B, LARP1, DAB1, LINC01093, DTX3, RBM28, ENSG00000261459, AL451137.2, ADD3-AS1, ZNF672, HLA-DPA1, LOC100506474, AC009120.5, TDRD9, RCBTB1, CDC42EP4, ENSG00000231747, ENSG00000267084, GLRX, TDP2, TMSB4X, UBE2W, AC005329.3,
MSI1, FEM1B, NMB, PAK1, RN7SL130P, ENSG00000206120, SPTSSA, AL354861.3, LINC01354, EFTUD2, LOC124904072, HCK, ENSG00000257723, ENSG00000271697, SLCO2B1, LINC00940, MYPN, ANKZF1, VCPKMT, CFL2, CYSRT1, LOC124903031, GSN-AS1, SOAT2, FAM240C,
STON1-GTF2A1L, AVPR1A, EXOC6, AL162464.1, MLF1, AL512274.1, ARHGAP29, SALL3, AC009803.2, LMCD1, MNAT1, CEP350, RPLP0P8, IGLV11-55, SKOR1-AS1, CLK2, ZNF556, SNX1, NDFIP1, GATAD1, GALK2, ZNF331, MRPS23, ABHD14A, TET1,
ENSG00000258999, FNDC11, MBD3, ENSG00000262708, LINC02930, CABYR, SAT2, MRAS, DHRS9, LOC105374971, LINC03011, IFT22, TMEM167B, AL450992.1, NDUFC2, ENSG00000253695, UBXN10-AS1, DNAH1, LINC02226, KPTN, HOXC8, RNU6-601P, ENSG00000260411, AC005486.1, ENSG00000254333,
GALNTL5, USP35, CEP57, NAE1, GPRASP3, KGD4, FSD1, ENSG00000254552, AL034397.2, KHNYN, CEP295, LILRA1, MMP7, RTP2, AL450468.1, ENSG00000256196, LINC01011, SNORD12C, JAG1, METTL23, AC007405.2, TRCG1P, ANAPC15, DDIT4-AS1, DPEP2,
AP3M2, OLFML2A, RNU6-918P, LOC124903883, RPS12, MRPS14, AC116036.2, COL1A1, CDRT15P3, STEAP1, LINC01013, PAK4, FAM53B-AS1, MAP4K1, ENSG00000271664, ENSG00000280062, LOC105370777, TRAJ32, AP1G1, RNU6-553P, GNG4, TTC4, RFX5, HOTAIRM1, C19orf85,
ACKR5, LINC01825, PKN2, ENSG00000228261, HOXA7, ADAM19, MIR5194, AC007610.2, MIR365A, MARCHF11, ATF1, RGS4, AC023389.1, ENSG00000231160, AC097381.3, ENSG00000139656, ENSG00000249650, RTL10, CEBPE, LINC00973, LMF1-AS1, RNF213-AS1, ENSG00000257384, ART4, SDHAF2,
RCAN3, ENSG00000254233, ZNF816-ZNF321P, AC008115.3, MTCO2P32, WASH2P, ENSG00000204055, CDC20B, LRRC32, AC008957.3, CPLX1, RNA5SP45, SNHG17, SZT2, SMAD2, SPMAP2L, TUBG1, KRT27, PGLS-DT, ZNF793-AS1, ENSG00000237786, OAT, POLR3F, ENSG00000236773, DPAGT1,
BCL11A, NBPF1, ENSG00000234352, TEP1, AC008641.1, CHRM3, CSGALNACT2, CDCA4, LOC105369147, PRR11, BNIPL, ENSG00000279957, RNU1-1, MIR760, APOD, AIG1, MYBPC2, LINC02764, ENSG00000229999, PEX39, TCEA1, RUNX3, ENSG00000248275, RNU6-1262P, ENSG00000173366,
COG2, ENSG00000240666, ANTXR2, CFAP58, ENSG00000229931, TXNDC16, NOL3, CEP55, ENSG00000255507, AIF1, ZNF565, GSTM1, MIR6737, BCRP7, RN7SL408P, LINC02798, ROBO3, COX4I1, AC027801.4, AC009283.1, TRPM3, ENSG00000278895, PTGES3L, S100A3, AC245014.1,
ACSS2, CCDC57, RNVU1-15, LOC112268198, CACTIN, NLRP6, PMPCA, CACNG4, TCTA, SEPHS2, DCP1B, S1PR1, NOCT, AC016586.1, MIR5197, TRIM6-TRIM34, MXRA7, HCG9, AL512488.1, ENSG00000262519, SFR1, ENSG00000279197, HELQ, RSPO4, GPRIN2,
AC124067.1, CCDC24, AC006111.2, BNIP3, KCNA1, ZCCHC17, DDN-AS1, ZNF433-AS1, SAP25, MIR1253, ENSG00000257718, TNFRSF10B-AS1, EFEMP1, USP24, KCNQ4, ENSG00000260837, UMODL1, STIM2-AS1, PHLDB3, TFCP2, MMP19, TRBV6-3, ENSG00000234460, ACBD3, ENSG00000238138,
RPH3A, AC022447.2, TMED1, ENSG00000269646, DHX57, PRAP1, KLK10, ZNF185, HNRNPL, TLE3, AL355472.3, COLGALT1, RBL1, MTHFD2, TNRC18, H1-3, TRAV22, EEF1A1P23, MIR5089, TBC1D22B, TMEM44, ENSG00000280671, SKIC8, AP001062.3, ENSG00000231236,
AL365255.1, STRA6, TMEM52B, KIAA1191P2, SIRPB2, CASP8, SCTR, AC005008.2, FOXO1B, ARL4D, ZNF141, GPHRA, POLR2B, PA2G4, ZBBX, ARB2A, FAM181B, SERINC2, KPNA5, RUSF1, MIR548H5, TMA16, ENSG00000229345, ENSG00000282988, BCL2L14,
TAF15, KCNQ2, ENSG00000279764, ARNT2, EHD1, PACRGL, AC006504.7, RTEL1-TNFRSF6B, AC005394.1, ENSG00000226863, AP001267.2, AC004233.1, SPEG, CFTR, SLC36A1, ARRDC3-AS1, LINC02101, AL590705.1, RN7SKP235, TNFRSF17, LRATD1, CMKLR2, ENSG00000217746, TNFRSF25, RENBP,
SAC3D1, NOTCH4, ROBO1, AL358613.2, AC005586.2, SHROOM3, ENSG00000224104, AFG2B, NEUID, TRAJ27, ENSG00000215878, ITGAV, DNAJB13, ZNF610, CLDN4, PROS1, LINC03100, FCN1, LPXN, ENSG00000235645, ENSG00000276675, NDUFA10, LINC01721, VTRNA1-2, C3orf18,
SDF2L1, PSME2P4, COQ3, AL034548.1, ENSG00000267530, AQP5, LDHBP3, ENSG00000254456, RAPGEF1, ENSG00000188459, SCYL3, PPP2R2C, NDUFB3, DCAF8-DT, HMSD, ENSG00000272921, AC104794.5, KRT17, CD46P1, ENSG00000282827, NBEA, SPOUT1, SNORA64, CYP3A43, PSEN2,
PLXNB3, ENSG00000218027, RNF208, LCN9, CEROX1, TRA2A, RNU5A-7P, AC093702.1, LHX6, N4BP3, LINGO1, ENSG00000257097, S100A10, CHKB, AC020891.2, ZFPL1, TRBV12-2, PTPN12, C3AR1, ZNF398, AKR7L, AL928921.1, LOC100505985, AC005757.1, MYCBP2,
ZNF625, ARL4A, SLC25A30, CYC1, HOXD13, TMEM266-AS1, CCT7, TMEM245, MIR3679, OR5AZ1P, ENSG00000250243, CDH2, ENSG00000224367, ENSG00000278778, KRTAP4-8, ENSG00000250914, NOD2, ENSG00000279196, FAM91A1, EXTL3-AS1, SLC16A11, ENSG00000235182, GOLGA4, MIR6864, ADAM24P,
SRGAP3, MIR4323, ITGB7, AL500522.1, RN7SL446P, RDUR, AC091096.1, ZNF407, AC023043.4, BSDC1, PAXBP1-AS1, RIOX2, ADCK1, MCM10, ENSG00000279859, CEP95, PTP4A1, ENSG00000279144, GLIPR1, MAT1A, LINC01728, RNU6-565P, CTB-1I21.1, ARHGEF9, APOO,
ENSG00000204060, MIR759, LOC730338, TSNARE1, AC114956.1, ANKRD34B, IGSF22, ENSG00000279164, FAM111A, ENSG00000259132, PIGH, SSTR3, MAP3K7CL, MIR4733, ENSG00000225807, ENSG00000278334, ENSG00000237301, TPTE2-AS1, SCHIP1, ENSG00000267120, RTEL1, RPS20P28, MTND3P19, GTF2H2C, ZC3H8,
THAP9, ENSG00000267166, ZNF121, ENSG00000266373, TAT-AS1, DCXR, SKIDA1, ENSG00000231566, ENSG00000271949, DNAJA4-DT, ENSG00000275161, NMNAT3, GPR158-AS1, IFITM5, ENSG00000237753, PGCKA1, ENSG00000254010, ENSG00000225422, CTDP1-DT, LINC01465, TGM5, VTRNA1-1, CLUH, CD63, SNHG21,
IRX4-DT, LOC101928188, AC022167.1, ENSG00000233529, AHSA1, DHRS13, LDLR, BCL2L15, KCNN4, LOC100128993, LINC02749, DENND1B, ZNF140, ZNF675, UTP3, ADCY6-DT, AL031717.1, ZAR1L, KCNMB3, WT1-AS, MDGA1, ENSG00000280104, KANSL2, BLK, DNAAF3,
AC005972.3, ZBED5-AS1, ZNF865, NBR2, EOLA2, PCSK7, AC016168.1, TTLL6, AIG1P1, PLAAT3, MIR3124, KLKP1, C11orf86, UBAC2-AS1, DNAAF11, NPAS3, CACNA1G, MIR4429, PRDM16, NPPC, EXOSC4, VPS72, TMEM214, AQP4, AC091564.5,
PRMT5, ENSG00000124593, LINC01562, KLHL12, SUPT3H, SCAT2, ENSG00000176700, LINC01044, ZHX1-C8orf76, ENSG00000226032, MIR194-2HG, INSYN1, ENSG00000279063, NFIB-AS1, LINC00917, SDS, CACNG5, TIMM17A, NT5DC2, GTF3C3, DSTYK, ENSG00000227110, MRPS17, DEPDC1-AS1, CD109,
ENSG00000259257, ENSG00000275693, ENSG00000282111, DUTP3, ENSG00000257477, HPF1, CCT6B, USP13, PALMD, BTBD2, UCHL1-DT, DOCK7-DT, ENSG00000269800, TRBV5-5, PHC3, MAPKAPK5, CCNYL1, NELFE, PRSS22, ENSG00000274075, TEAD4, TCTN2, NOS2P4, AAAS, ENSG00000235285,
MR1, AL133260.2, TFIP11, PIR, FKBP2, ENSG00000250114, ENSG00000260007, PTPRS, OGFR-AS1, ENSG00000256083, SLC30A5, NEURL1B, ENSG00000262222, AKNA, ENSG00000232532, FAM216A, PDE9A, ENSG00000230564, LOC105379342, ALKBH3, LINC01943, TTC9, KLHL22, RABEP2, CLMAT3,
ARHGEF11, TAX1BP1-AS1, SETBP1, AL358472.3, ENSG00000248795, SLC66A2, ENSG00000275645, AC096759.2, ENSG00000278998, PDCD6IPP2, OAZ2, ZNF763, ENSG00000236347, KRTAP10-4, ISCU, MPDU1, ENSG00000228393, CERS6, PRPH, AL136298.1, FANCM, PYY2, LTAP1, WWOX, TAOK1,
RPS15P9, ITFG1, ATF7-NPFF, LINC01433, NMT1, ENSG00000259375, AVP, LIPG, COX8A, AC084864.1, ENSG00000261002, CCNI2, COLGALT2, TRIM41, NXPH1, AC133550.3, MTTP, UNC5B, CYP17A1-AS1, TFPT, ENSG00000265460, UBLCP1, LOC102723324, ZNF528, AC073487.1,
MVK, MKLN1, AC211433.2, TAF10, LINC01898, CD82, ENSG00000270591, ENSG00000265316, ZNF445, L1CAM-AS1, CYB561, RN7SL657P, AC243585.1, IGKV1D-8, OCM, NOX4P1, ENSG00000213770, VDAC3, AL080248.1, TMEM92-AS1, MYMK, FAM219B, LEFTY1, AP001453.2, ABI2,
FCRL2, SPATA31E1, MIR4754, PAQR6, CD164L2, AC005332.4, TIMELESS, ENSG00000203706, MICOS13, MCM3AP-AS1, LRRIQ3, TTC27, AC026367.3, AL139230.1, SAP30BP, IGHD7-27, SBF2-AS1, RALY, KCNH2, ENSG00000216378, PAIP1, LHFPL1, FHIP1B, HOXA2, EIF2AK1P1,
AC019118.2, RN7SKP276, BACE1, M6PR, AC072062.1, SYMPK, HENMT1, MIR7157, ADGB, CD101-AS1, ENSG00000233440, DRC11, ENSG00000262772, NR2F6, RFKP2, LOC124900375, GRXCR1, PIP5KL1, ENSG00000253196, BEX2, TNFAIP6, MCUR1, AC022537.1, STPG1, LINC00592,
AC092171.4, RNA5SP135, PWWP2B, ENSG00000263748, AC074389.3, AL592494.2, AC084346.1, PHACTR3, SLC27A5, NHERF1, AC078929.1, PSMA4, TMEM134, ZBTB20-AS5, SLC60A1, SAFB, PLSCR5-AS1, ENSG00000237380, RNU2-12P, ENSG00000236248, EOLA2-DT, SLC5A2, AL080313.1, SLC34A1, RAD51-AS1,
ALG1L9P, DEDD, CCDC25, ZC3HAV1, FPGS, ENSG00000264148, ST3GAL1, PPP1CC, SBK2, SLC16A7, VDAC2, ARPC2, TRMT1L, ACTB, PHGDH, TGFBI, LINC01690, C18orf32, SEC61A1, CCDC125, CORO2B, TEK, PDLIM2, SHMT2, CENPV,
ZNF695, C6orf62, LRRC75B, ENSG00000223935, PDE4DIP, ENSG00000279703, CIDEB, SYCN, TRBVB, RNU6-495P, IPO9, PDPR, STIMATE, DDX11, COL6A4P1, WDR64, CATSPER4, PDLIM5, IRF7, CXXC1, FKBP14, RECQL, AC100791.2, EVA1B, PDCD7,
ENSG00000279809, ENSG00000276784, RARRES2, MAPKAPK5-AS1, IRF2BP2, MIR4519, ZHX1, CNTNAP3C, ERP27, SLC25A3, FGF11, NAF1, ZIK1, ENSG00000180015, TNNT1, SUPT20H, ENSG00000230323, DACT3, AL359752.1, AC012640.3, TMEM126B, SACS, FUT1, NECAB3, ENSG00000185960,
ENSG00000149557, ENSG00000266441, ANKRD53, AC051649.1, MAP3K2-DT, SLC35B4, ENSG00000216307, SPECC1-DT, RPL13P5, FBXO7, ENSG00000277583, MIR550B1, CRYAB, AP002358.1, ADGRV1, HAPLN2, IFI16, PTEN, ENSG00000227755, ENSG00000245526, ESRP2, DRD1, ENSG00000272762, MIR4783, ENSG00000226570,
CEACAM21, AL135818.2, ENSG00000224128, LINC00852, DNHD1, HPRT1, CRYGS, AC097639.1, RABL6, PLXDC1, STAU2, APOBEC3F, SUN3, TDRD3, ENSG00000267685, AL031280.1, RAB8B, IGSF21, REEP5, ENSG00000237118, ZBTB17, DDX39B-AS1, ENSG00000255443, SPTLC1, SLC39A11,
RHPN1-AS1, PRC1, PLP2, ITIH3, ENSG00000232879, QARS1, MIR4531, COX7B, LTBP2, AC133919.1, GDPGP1, ENSG00000214041, ENSG00000225808, LINC02321, ENSG00000238279, YY1AP1, WASF2, WFS1, CC2D2B, FSTL4, NDUFA8, APCDD1L-DT, RAB11B, IRS2, ECHDC3,
PCDHB14, ENSG00000225741, SEC14L1, ENSG00000267640, USP42, ENSG00000228807, MACIR, AC004825.2, RFWD3, ERN2, MYH14, NAT14, ZNF791, TMEM185A, PPARA, DOCK6, ATL1, GINS2, ENSG00000281741, AP003400.1, GALR1, SNORD45C, CALHM6, LBR, ARMH4,
ENSG00000270419, FRMD7, BAK1, ENSG00000259784, ENSG00000257767, LAMTOR2, ENSG00000249334, ENSG00000278400, STAP2, LINC02363, TBC1D8B, LOC124906280, FAT4, MYO15A, CRYGN, SLC35A1, AC010768.2, ENSG00000238173, ANKRD39, PHETA2, GTF2E1, MYO18A, FEN1, MAK16, RNF10,
DHH-AS1, LL0XNC01-250H12.3, FAM25A, ENSG00000236420, ENSG00000257777, AP001469.3, MIR200C, SLC35F1, AC008759.3, NUCKS1, ENSG00000275157, TEX261, CNIH4, CHMP6, PLPPR3, XKRX, ARHGAP42-AS1, HRK, RPL21P135, BX005266.1, ALOX12, ENSG00000270136, CPSF3, ENSG00000276206, MRPL44,
AF186192.3, AC019211.1, NPW, AJ009632.1, ABI3BP, LINC00316, AC007950.2, AP003501.1, RAB7B, MBNL3, FOXH1, ENSG00000264589, C22orf23, PIDD1, NOP35P1, RAB5C, LOC124900275, RN7SL170P, RNU6-914P, LINC01411, ENSG00000226900, ENSG00000215367, CALHM3, AC073957.1, DMTF1,
CCNY, SOX6, ENSG00000269921, FNDC1, INO80, ZNF23, ENSG00000197943, P2RX4, TXN2, SERPINB7, ENSG00000240163, LOC105371956, COQ9, OXR1, RNU6-232P, KATNA1, AC078880.2, AC011495.3, ENSG00000229792, ENSG00000228674, RNF19B, AP006621.4, QTMAN-AS1, TAGLN, BLCAP,
RBM33, FARSA, LOC729732, SPOCK3, HOXB7, CNRIP1, CCDC6, SNORD4A, AC092265.1, TRBJ2-2, CYP4X1, TMEM277P, E2F4, RNU6-1065P, PYDC1, UICLM, ENSG00000226859, ENSG00000225238, DPP7, ENSG00000279748, STIM1, LXN, TMEM45A, RBM47, ENSG00000255144,
C1orf220, DTWD1, CLMN, SPMAP2, HRCT1, LINC01664, SCGN, DIS3, WDR75, SENP1, BZW1-AS1, CACNA1D, XDH, ENSG00000280403, BAG4, AL160313.1, AC090617.1, CNEP1R1, TADA1, LYPD6, CD79B, HINT3, SLC26A10P, H2BC3, GLUD1P3,
AC005616.1, AC004466.2, PLRG1, RHOT2, ENSG00000279255, ENSG00000166104, LINC02754, ENSG00000253920, PLCB2, BAZ2B-AS1, MIR33A, ADAMTSL3, FAM187A, ZCCHC2, WDR35-DT, LCN2, AL645608.1, ENSG00000279865, ENSG00000175170, ENSG00000182109, NACA4P, UEVLD, ENSG00000253173, MEX3A, MGAT4D,
WDR83OS, RNU6-220P, FBXL6, PROSER3, ADHFE1, LAP3, NKX2-1, ENSG00000250634, RBFA, THOC6, HSBP1L1, CHMP5, LOC124903956, CPEB2-DT, MLECP1, ENSG00000277859, AC010551.3, XPO4, DLK2, YPEL3, ERICH6B, PEDS1, ENSG00000259464, ENSG00000140650, TLK2P2,
AC009403.2, PCDHB12, LRRC1-DT, ZNF596, FBXO44, ENSG00000270299, DCAF4, MIR151A, AMZ2P1, AC068987.2, BIN1, AJ011931.1, SMPD3, EMP3, ENSG00000259130, MIR3945, AC011611.2, LY6E, BZW2, KRT87P, ZNF24, PEX11G, LCN10, BECN1, REN,
SHISAL2B, NADSYN1, AC005224.1, SP140, ENSG00000250979, EPHA7, AOC1, PIAS1, LINC01012, AC026469.1, FILIP1, MIMS1, PUS7L, USP26, NEDD4L, ENSG00000280717, MAPT-IT1, AC026462.4, ENSG00000256810, WFDC1, COASY, ENSG00000269403, LINC02118, H4C16, AC007881.2,
MIR647, RNF139, ENSG00000236807, PARN, UQCRHL, RAI1, PELP1, GLG1, MYBPHL, ECHDC1, MIR3196, WDR87, PRKCH-AS1, PIK3C2G, HEATR1, HYCC1, GLYCTK, SLC35A5, LY6H, HNRNPR, DYNC2LI1, LTA4H, MIR4736, ENSG00000243491, ANKS1A,
KCNIP1-AS1, SYNE3, ALDH5A1, ENSG00000253330, LOC105375483, ESAM, ENSG00000233117, ENSG00000279257, RYR3, PHLDB2, ENSG00000237947, ENSG00000231711, ENSG00000266050, AC018552.3, SMCO2, H3P3, HOXC6, SPMIP6, PADI4, ST8SIA5-DT, SEMA6A, RPSAP54, MIR3182, PCDHGB2, AL034349.1,
ENSG00000231881, NCKAP5L, NBPF3, AC008440.3, CACNB3, RNU7-182P, BLOC1S2, TAF3, ENSG00000231251, OSGEPL1-AS1, ENSG00000255121, PDZK1IP1, KICS2, ZNF594-DT, LOC105377730, INSYN2A, AL583839.1, AC090607.4, ENSG00000271418, RPL12, VAV3-AS1, AL137796.1, ENSG00000187695, AACSP1, AL683807.2,
MIF4GD, ELP2, GSTM4, DIO3, AC025370.1, OSBPL9, WSCD1, HIGD1AP13, ENSG00000223473, AC007998.4, ENSG00000251583, TLE6, LHX1-DT, FAM86C1P, DCXR-DT, BAALC, ARHGAP44-AS1, MRM1, ENSG00000280132, TMEM179, RPL34P35, ZNF785, USP46, WDFY3, ENSG00000254952,
ENSG00000233058, H1-1, SLBP, B3GALNT1, ENSG00000279482, RINT1, AC006449.6, DGAT2L7P, CALM1, CTBP1-DT, RBAK, ENSG00000254762, ENSG00000237978, ENSG00000249219, IGFBP7, TMCO6, OR7E14P, ENSG00000227383, MALRD1, C8G, CYSLTR2, NAA15, ENSG00000273796, PLCH1-AS1, MRPS33,
ENSG00000270745, ENSG00000238837, LNX2, TBC1D22A-AS1, ENSG00000259010, CAPZB, ENSG00000278966, NDRG2, ENSG00000248126, RNU6-937P, LOC100288637, VPS39, SH3BP1, LOC124904695, SIAH3, MIR6753, LRRC17, AC244453.2, RNU2-14P, EHBP1L1, ENSG00000259843, FAM3A, ENSG00000235636, ENSG00000267280, NOVA1-DT,
SPICP4, ENSG00000278922, AC007100.1, ARAP2-AS1, SNHG19, NT5DC4, AIF1L, ENSG00000237888, MARCHF3, TMTC2, PRIMA1, ENSG00000249540, BRI3, TLCD3B, TRAV8-6, RAB15, ENSG00000276530, DPYS, ACP3, FAP, MAPK1IP1L, QRSL1, LETR1, NRG1, TMEM68,
LNCOG, ENSG00000259288, MIR548XHG, AP000781.1, DDHD2, CYP27A1, ROCK2, GTF2IRD1, ENSG00000228481, FBXO40, NARS2, AL138760.1, CSF3R, ENSG00000255292, COA6-AS1, KDELR1, LDB3, LSM12, SAFB2, AC087235.2, AC023347.1, SAMMSON, S100B, TOX3, ZNF669,
ERVV-2, PTPRO, SUCLG2-DT, KY, HTT-AS, STAP1, SRCIN1, UBE4A, SORBS2, LINC01441, RIN2, LINC00243, ENSG00000226944, APOL6, RAD54L2, ENSG00000267165, ID3, RXFP4, HOXA9, NCOR2, AC013356.3, AC010973.2, ENSG00000267322, SUSD5, GALNT1,
ZDHHC11B, RNU6-833P, ACAD10, DENND2D, ENSG00000278915, DAND5, ZNF251, TAGAP, DNMT3B, ABCC5-AS1, REDIC1, CYB5R4, ENSG00000281501, UBE2R2-AS1, ENSG00000272980, B3GALT1-AS1, TCEAL8, AC004477.2, ENSG00000224620, MYBL1, C1orf159, MPHOSPH10, SLC38A4-AS1, AMHR2, COMTD1,
TMUB2, AL049780.2, ADAM12, ADD1, SPATA31A6, SYNE2, TOLLIP, ENSG00000251537, ENSG00000232787, MIR2276, SRP54, CCDC146-AS1, TSN, AC013652.2, NRXN1, AC006450.1, ENSG00000270775, CCR9, AC009166.1, CRB1, HCG15, GPR19, AC003101.2, AC099786.3, AC006159.2,
AGXT, C9orf43, ZNF564, CPNE3, PTHLH, KLF4, AC026620.1, MYLIP, PRKDC, LINC02057, ANKFN1, USP34, AGPAT1, FLOT2, PPM1M, ORC4, MIR4269, ENSG00000255958, PLBD2, ENSG00000262728, LOC105371430, LMO2, ENSG00000223282, WASH5P, ENSG00000231699,
APLP2, CHMP4B, HOXA11, ANAPC10, ENSG00000235044, ENSG00000229836, KRCC1, COX6B1, PPM1K, ENSG00000233170, PCGF1, AC006435.1, ENSG00000277922, PIM1, IP6K1, RPL17P36, AC090607.5, ENSG00000243302, STMND1, ENSG00000263963, VGLL1, PELP1-DT, AC008592.2, LOC105369885, LINC01788,
KIRREL3-AS3, PGBD1, RPL6, CCND1, SNRPN, U8, H2BP1, RNA5SP22, LRATD2, UTS2R, GPBP1L1, NTF4, TKFC, ENSG00000248993, F7, CDH15, RRP8, ENSG00000255234, NDUFC1, METAP2, ZDHHC16, ELMO2, ZSCAN23, ENSG00000224988, LOC101928450,
SFTPC, ENSG00000267179, LRRC8C-DT, USP2-AS1, PDZD7, FAM24B, NODAL, IQGAP1, ENSG00000253120, ENSG00000259910, NR2F2-AS1, RNU6-327P, MIR1249, RN7SL555P, BRCC3, NECAB2, CXorf65, NAPA, ALS2, ZNF510, AC017104.1, ADD3, RPL23P2, DAB2IP, ENSG00000257921,
SALL2, ENSG00000205622, CTNNA1-AS1, KCNIP4, CNBD2, P3H2, TRIM26, DNAJA2-DT, NSUN5P2, PPAN-P2RY11, SPATA17, ENSG00000267760, CD274, CHRNA9, ZNF747, PDIK1L, MIR4690, NDUFV2-AS1, SHF, SEMA7A, AL513314.1, ENSG00000103472, SDAD1, MIR199A1, GTPBP3,
HNRNPUL2-BSCL2, PAF1, ENSG00000276609, ENSG00000229497, ENSG00000249819, MPC1L, TP53I13, CDH16, ENSG00000270282, GPR83, ENSG00000236894, FXYD5, SETD1A, ENSG00000262777, CREBL2, ENSG00000283263, DNAAF19, HMGB3P29, AC099508.1, AP000254.2, HNRNPH2, CBLN1, ATP5MGP3, ENSG00000271855, AC074099.1,
AC011363.1, KAT6A, CROCCP2, PCAT19, MIR133A1HG, ENSG00000228801, ENSG00000225053, DEPP1, ENSG00000214533, LHX2, MIR3936HG, AQP10, ENSG00000224834, LHFPL2, TOP1, SOWAHB, DEDD2, ACVR1, AL161772.1, TMEM215, KIF23-AS1, UTY, FP325332.1, AC005779.2, IMPDH1,
RORA-AS1, THAP7-AS1, ZNF658, GPR37, DNAJC28, DNAJC8, AL162400.1, MIR5694, TRAPPC10, NUDT9, LMTK2, TBC1D25, LZTS2, AC242426.2, DNAH5, CCNA1, ENSG00000253480, ENSG00000201581, MIR202HG, MIR302D, TM7SF2, TTC29, MIR541, AREL1, LINC01227,
CIDEC, AC103876.1, MIR548H2, BABAM1, BPIFB1, AL031432.3, PLEKHG7, AL031008.1, SCN5A, ENSG00000256594, ACRBP, LOC105372430, ENSG00000283147, EXD2, MIR6775, EDA, PEMT, CLCN2, ISCA1, ENSG00000227028, DICER1-AS1, UNK, RNA5SP456, ENSG00000279073, RNU6-1013P,
LOC105370802, GNRHR2, HS3ST2, PARGP1, ARVCF, ZNF767P, ZNF862, ENSG00000272282, PPIB, HISLA, PDE4D, ENSG00000260565, GTF2H1, IGFBP6, FDFT1, AC010487.3, AL356489.1, GABBR2, PAX1, BCL2, AC010336.2, RN7SL244P, ENSG00000213904, AK9, AL592466.1,
ENSG00000251079, SRCAP-AS1, ZFP1, C1QTNF1-AS1, STUB1-DT, LCNL1, GCN1, MIR378H, SOCS4, OSR1, AL139120.1, AC092120.1, RNU6-883P, H4C6, ENSG00000269954, CNTNAP3, CDH5, PTPRF, NEXN-AS1, CFAP43, ARID5A, SLC51B, ENSG00000270748, ENSG00000205360, KLC2,
DOCK10, SNRPB2, SMAP1, DRD3, MIR9500, FGGY, ENSG00000196951, RAPGEF6, ADAD2, CDS1, AC113361.1, ZBED8, CYS1, SEL1L3, ENSG00000277715, STT3A, SLC1A2-AS2, SBNO1-AS1, GUCY2D, LOC100130801, RNU7-143P, LHFPL6, TOB1, CCDC8, UNC5D,
AC009955.2, WDR4, SNORD115-31, TRAV32, MIR196A1, DUS1L, ENSG00000250600, ENSG00000230124, NR1I3, MIR4777, ENSG00000223436, GPR160, RELL1, AL359711.2, ZC3H7B, AL451042.1, NEU4, ENSG00000248587, METAP1, AC090506.1, NTRAS, PRICKLE2-DT, DTNA, ADIRF, COL11A2,
AL162394.1, ENSG00000280326, AC092611.2, STK32C, SECISBP2L, PCDHB16, BBS10, MIRLET7I, CHKB-DT, TSKU, AC132872.1, ENSG00000229106, NKAIN4, KCTD6, CLASP1, PSMD12, RAVER1, ENSG00000229947, PIK3CD-AS2, LOC105371734, LOC105369329, ENSG00000004866, ENSG00000233098, IRF2BPL, AL353801.1,
ENSG00000260976, SLC30A6, CNTN1, SEC61A2, TUFT1, HS6ST1, AC003102.1, CEP44, GSDME, KYAT1, DYNC2I2, NDUFA5, AC110716.1, NTRK2, LOC105369167, METTL27, ZNF626, MRPL49, ALDH3A2, AC007991.3, FRRS1L, ENSG00000182912, PAEPP1, ZNF219, SS18,
ENSG00000225263, SYT3, KRTAP5-3, TUBB4B, DUX4L27, OGA, ENSG00000279348, GPR62, ENSG00000112541, CDHR4, MT-ND4L, ERICH6, ENSG00000260148, TMOD3, SNHG11, LINC02683, CHMP2B, MB21D2, NEUROD1, AC105398.1, ENSG00000271150, GAS6, RN7SKP57, ADAM23, SACK1F,
FBXO5, CARMIL3, PLEKHA4, AC116366.1, AC090510.2, ATAD3C, TTC32, UBE2A, PPP4R3B-DT, CAMK4, MOAP1, ENSG00000276528, NUAK1, SRRM1, ALG10, STARD10, ENSG00000269242, PPHLN1, AC104365.3, MIR3659HG, LRRC4, TUBG2, CATSPERZ, MTSS1, ATPAF1,
FOXN3-AS1, PIGV, RPL7AP47, CFAP61, TTLL7, PDXDC2P-NPIPB14P, ATG9A, HEXA-AS1, TMED7-TICAM2, DENND6A, CD6, AC006299.1, CCNJ, RNU6-89P, SERPINB8, ENSG00000231467, ZNF436-AS1, KLHDC8B, HADHA, BNIP3P11, AP3S1, ENSG00000206417, SKP1, UBTD2, RN7SL741P,
C1QTNF6, TIALD, SHD, UBR4, KCNE3, PUF60, AL008729.2, DHDH, PPM1L, MSL1, RASSF5, SNCG, ENSG00000279204, MT-TF, MLLT6, CDKAL1, ENSG00000283299, VGLL3, ZSWIM5, MIR4322, ENSG00000259319, RPL5P24, MIR4795, ARHGAP25, ENSG00000280302,
JMJD6, AL033381.1, UGT2A3, SLC5A3, KASH5, USP2, ENSG00000213033, USP7, H2AZ2, ENSG00000214812, CEBPA, LINC01895, ENSG00000106540, USP48, ARAP1, RNF43, FAM167A, KLHL7, LINC01370, AC009163.4, PLA2R1, TOR2A, SCAPER, KCTD11, ENSG00000229900,
TRPC6, STT3B, CKS2, LGALS12, MKI67, ENSG00000258777, ARHGAP31-AS1, LINC03020, AL391863.2, RNU6-1066P, LOC107984918, ADRA2C, ODAD1, GPR158, ENSG00000226478, LINC01447, TMEM202, PFKFB3, ZYG11A, FOXP4-AS1, SLC2A12, IZUMO1, ENSG00000233720, ZNF816, ENSG00000256825,
ENSG00000260797, ENSG00000278977, CRYBG3, AJ003147.2, MYCBP2-AS1, SPCS3-AS1, ACTL8, ENSG00000259717, TNFRSF4, FANCB, TBC1D13, MIR5787, CELF5, FBXO3, AC011891.2, TRIM8, KLHDC3, TSPAN7, ENSG00000105793, LOC105378289, CALCB, C5orf63, CLCNKB, CSNK2A1, PRDM4,
ENSG00000251999, IL4, PTGDS, ANKMY2, TSPO, TMEM192, FAM13C, SFI1, TMEM229A, ENSG00000240477, ME1, LSM7, MARCKSL1, IGHJ2P, MYOD1, ZSCAN1, RAPGEF4, ENSG00000253702, NKD2, ZC3HAV1L, CYLD-AS1, ENSG00000250771, DZIP3, AL591845.1, Z94721.1,
ST3GAL3, HHATL, ENSG00000235363, ENSG00000247199, PTGES2-DT, R3HDM4, AL138995.1, ENSG00000254635, ANK3, C7orf25, SP2, DDX39B, CLN8-AS1, ITGB2, FAM171A2, SAR1A, TMEM143, SAMD4A, NOX4, AC022874.1, AFF1, MIR4733HG, C1QA, EGFR, PDGFA,
TEX26-AS2, U2AF1L4, SAMD9L, WDR90, ENTPD3-AS1, AC026954.3, AKT2, RHOB, SLC16A14, CSPG4, AXIN1, GGA2, ENSG00000199415, UNC13A, ABRAXAS1, OTX1, ENSG00000232096, SPACDR, COCH, EMG1-1, ENSG00000236591, ENSG00000249116, KRT8P12, ETFBKMT, MIR3622B,
COPB2-DT, AC079790.1, P2RY12, ENSG00000255585, ENSG00000258404, CIRSR, SGTB, PGGHG, CT62, PRCD, NREP, ENTREP1, DDC-AS1, RAB40A, PES1P1, AL049833.2, NCAM1, PRSS56, AQR, MIR137HG, FER1L5, AL160286.2, DNAJB6P4, EEA1, AGRN,
C16orf78, ZNF836, ABHD13, TBC1D8, SNORA26, DDIT4L-AS1, SS18L1, SGCA, LMO3, ENSG00000266885, ODR4, GGT7, ACE2-DT, PRSS30P, GPS2, USP6NL, ZNF620, R3HCC1, ENSG00000232228, EIF3J, TRMU, PLEKHM1, EIF5, HEY1, ULK3,
SOCS5, MOCS3, ENSG00000236153, TEKT4, DZIP1, FUNDC1, U2SURP-AS1, AOC3, ENPP4, ENSG00000213148, AC061975.4, RASSF8-AS1, ENSG00000215734, NALCN, EXOSC5, ZFAND1, NATD1, EML5, ENSG00000280194, LAMP5-AS1, CNN2, ST6GAL2, RTKN, UBE2F-SCLY, CUEDC2,
DPM1, LOC100419700, WBP2NL, ENSG00000277444, LINC02898, CNOT7, SNORA49, ABAT, TCEAL2, LRRC61, LINC01854, GFM1, ENSG00000230138, ETFA, ENSG00000278999, MIR3928, CACNG2, SCMH1-DT, GLB1L, RNU4-75P, RPS18P3, ABI1, MTND5P10, HCAR2, CCDC102A,
RNA5SP85, ARHGAP4, ARF3, AP001172.2, LOC93429, SLC7A5, GALC, STRN4, AL132712.2, RPS3AP26, AC104458.1, ANKRD65, EML2, ENSG00000245261, RN7SKP196, CCDC102B, MIF, ENSG00000261215, ENSG00000257389, ENSG00000249623, ENSG00000227038, BMP5, TNPO3, PACSIN3, SMOC1,
SERPINF1, VPS4B, PVALB, AC010333.3, SCUBE1-AS1, PRR27, AP001189.4, ENSG00000266969, CLN8, RAPGEFL1, FKBP4, AC012181.2, LINC00515, ZNF449, AC104129.1, TNFSF9, CCDC116, SPHK1, IQCE, ZNF516, ENSG00000232848, ENSG00000204529, DRP2, CAPN1-AS1, ZNF407-AS1,
ZC2HC1A, JAM2, PIH1D2, ENSG00000223653, ENSG00000242735, AL023806.1, AP003555.1, NIF3L1, LOC100128093, ENSG00000264176, KLK15, DOK6, NUDC, ENSG00000233664, AL136376.1, CBLL1-AS1, KLK13, FADS6, LINC02002, LST1, AC006238.1, MIR574, RIPPLY3, ENSG00000279983, MFAP1,
ZNF577, CD8A, RSRP1, ENSG00000231304, NFE2L1, CES5A, ENSG00000225727, CALHM5, HOXB5, FRY, HSDL2, VNN2, UBE2E2, SLC26A4, SERPIND1, COQ2, NDUFA11, SAP30, LOC101929130, VAMP1, HLTF, IL6ST, ATP5F1C, REL, CSRNP1,
ENSG00000254699, RPS23, ENSG00000280365, ALDH16A1, BLTP1, ARF6, LCIIAR, HAGLR, C9, ENSG00000248925, ARID4A, GJA4, SH3TC1, SYNPO2L, ENSG00000256704, USH1C, ACADM, AC104063.1, KIAA1143, AC004597.1, PAX8-AS1, AC010883.1, NEURL3, CFAP299, AL662797.1,
RGS10, EMC4, ENSG00000260488, TTC14, ASH1L, IBA57-DT, RARRES1, SIDT2, DACH1, FANK1-AS1, ENSG00000226472, ENSG00000229758, ARMCX4, AC007686.3, NIBAN1, AL589990.1, ENSG00000258120, CDC37L1, PIGG, RAD21-AS1, ENSG00000263781, LOC105370047, COTL1, RNU6-992P, ENSG00000259621,
GATA5, LOC124905258, MCOLN3, ID1, ENSG00000249741, ZMAT1, TMPRSS9, ENSG00000255533, IGDCC4, SYNCRIPP1, LINC00612, S1PR5, BCAP31, CAPN2, RNU1-123P, LINC02511, SNORD114-27, ENSG00000280265, RSPO2, SUV39H2, GOLM1, ENSG00000237923, KDM5C, RPS6KA2, SLC28A3,
TMEM190, ENSG00000272277, AP1M2, CEBPZOS, TMIE, SNHG25, MED23, PSMA2P3, ZNF587B, ENSG00000259307, RPL3L, R3HDML-AS1, LOC124900329, CERS1, SCN4A, CNOT10, GPR148, RAVER2, ENSG00000279907, PPP2R1A, ENSG00000230258, AC005324.5, FBLL1, CACNA1A, RN7SL68P,
ARLN, LDAF1, PCNX3, SLC25A1, ABHD2, SURF6, UCP2, AL161757.5, HPS4, ASB9, YKT6, TPR, DNASE2B, TRMT10C, B4GALNT2, BICDL1, AL160411.1, RNA5SP493, SPDEF, TMEM144, SLC12A3, CISTR, ZBTB5, SNAP29, IGHJ1P,
KLF1, SYNJ2-IT1, SYNGR2, MLLT10, AC087623.3, LINC01558, CCDC122, HTR2A, INA, GSTT4, UBL4A, RAD1, TMEM138, ENSG00000252409, ENSG00000274322, RAI14, AC104662.2, GAD1, ERCC1, ENSG00000261045, DUSP1, EPHB1, LOXL2-AS1, GAB2, CAMK2A,
ENSG00000227722, HS3ST3B1, TRIM7, UGP2, MGAT2, AL158152.2, TNFSF11, RHBDD2, ENSG00000258633, WBP2P1, ELF5, TCP11L2, LOC101929698, ENSG00000232559, XPR1, LOC124902108, ENSG00000267199, ENSG00000261606, HINT1, ZRANB2, PISD, LOC124901449, DHODH, WDFY4, AC005342.2,
ENSG00000272969, NPRL2, LOC105369908, SIX1, AL049840.4, GTSF1, PSMC4, NDUFA9, ARSI, FPR1, TXN, RAP2CP1, RPIA, EMILIN2, NOC4L, PHF5A, TOMM34, ENSG00000275942, ADGRE3, DAPK1, PSMA5, ITPRIP, TUBB3, STK11IP, PHACTR4,
LINC01634, ZDHHC24, SMC1A, SLITRK6, IMP3, MIR3934, PXN, MAPK9, ZNF334, STIMATE-MUSTN1, RPL31P24, ZMYND11, PCDH12, MAN2A2, AC103564.1, ENSG00000215452, PAPOLG, AL031587.2, LINC01315, C10orf143, AC074050.2, RN7SL144P, ZKSCAN8, LOC100128059, LINC00467,
MANBAL, PRRC1, GCFC2, NIPSNAP1, RPL21P25, NMU, ENSG00000214439, LINC01665, ZNF10, ENSG00000227096, RPS6, AL137856.1, OR4F13P, COL18A1, NUP62, GRIP2, RPS13, CHAF1A, LINC01600, CLDN3, SNRPA1, S100A9, CCDC97, EPS8, LIPH,
RNU6-1300P, C15orf62, MTA1-DT, PLK1, TRAPPC3L, MACO1, ENSG00000214853, TSPEAR-AS1, CYLD-AS2, CERCAM, RNPS1, ARHGAP10, TLX3, ABTB3, FAM237A, TGFBR3, QDPR, LINC00494, RPSAP46, ENSG00000261575, MIR885, ABCB7, NDUFA6, DTD2, LHX3
